Organism: Mus musculus
Source: RegNetwork

Targets (2):
Rnps1, Sall4

Regulator: Foxe3 (forkhead box E3)
